Organism: Homo sapiens
Source: Harmonizome dataset Phosphosite Textmining Biological Term Annotations
Set type: biological term
Association: protein-biological term associations by occurrence of biological term in abstracts of publications describing phosphosite on protein
Measurement: association by text-mining

Genes (346):
PPP1R3C, PLA2G4A, MLXIPL, CACNA1B, RGS4, AURKA, PARD3, MCM4, PFKFB2, KCNH2, H2AX, CDK4, STAT6, CERT1, FOS, TLK1, USP1, KCND3, SIAH1, CDC25C, AKT1, RPS6KA1, CCND1, NF2, TP73,
PDE3B, BCKDHA, ITPR1, RDX, PKN1, ZAP70, SCG5, PNPT1, UNG, TBC1D4, RAF1, SIRT1, WEE1, CBLB, SHCBP1, F5, PRKCA, STMN1, MAPK8, RUNX3, MYL12B, CRK, KCNA3, CASP6, BCAR1,
MAP2K1, SMAD3, RBL1, TCF3, GAB2, CREB1, ID1, TERT, ADD1, RASSF1, TRPC3, MDM4, H3C1, NPM1, EEF2, CRYAB, SNRNP70, PDE6G, LIMK1, DAB1, MAP3K7, TRPC6, DUSP6, MAPK12, PLCB3,
TSSK3, ERF, PDCD10, YAP1, TRIM28, GYS1, IKZF1, ZFP36, H3-3A, CDK9, PRC1, NFKB2, PRKAA1, BCR, STAR, WEE2, RRAS, SETDB1, NFASC, OPRM1, PTPN1, CDH5, PRKCD, FOXO1, SRC,
RPS6, ERBB2, KPNA2, PNKP, ITGB3, MAPK1, TP53, FBXO43, AGAP2, KCNE3, JAK2, VASP, MKNK2, CACNA1C, ACP1, GSN, PDPK1, PTPRA, ETV6, NBN, PRKAA2, BCL2, CHN2, ROS1, MACROH2A1,
YY1, PRKD1, ATF2, GSK3B, CDK6, AKT3, ATM, KCNC3, NFATC4, SGK1, CHEK1, KRT18, NGFR, EIF4EBP1, CRTC2, CUEDC2, JUN, PTK2, AQP4, MCL1, CYSLTR1, GJA1, MYB, ENPP1, CYP3A4,
PXN, MAPKAPK5, DYNLL1, GRIN1, TH, MARK2, JUNB, SOD2, RB1, VHL, HORMAD2, CDK5, RELA, PDE4A, ACLY, AVPR2, EIF2AK3, EIF2S1, PINK1, DPYSL2, MKNK1, NUCLEOLIN, TOP1, E2F1, SREBF1,
CEBPA, MAPK7, PPP1R1A, VCL, CTNNB1, MEF2D, ATF1, MCM2, ANXA2, PTTG1, PIK3R2, TRPV6, KCNC4, CDX2, UBTF, GRIA1, HMGCR, PAWR, STAT5B, LIMK2, RRN3, PRLR, CHEK2, LPO, USF1,
TSC2, HES1, AURKB, GEM, NFKBIA, CDK1, JAK1, FBXO4, RPS6KB1, RHOQ, NANOG, MYOG, DUSP5, KCNJ13, NOS3, HSPB6, STAT1, MAPK3, PPP1CA, SKI, CROCC, PTEN, ZC3HC1, SCN10A, SHC1,
RHEB, PRKCQ, SCN5A, ABL2, KIF23, CDKN1B, MTOR, PRKDC, PPP1R1B, CDK2, GRK2, PDGFRB, NDEL1, MAPT, ARHGEF1, PRKACA, SCN2A, EGFR, MDM2, VAV1, LAT, PDHA1, PLCG1, NFKBIB, SMAD2,
ACACA, DAP, TAB1, WDR77, SCN4A, EIF6, PLN, DOK7, IKBKB, MET, PPP2CA, KCND2, CBL, DUSP9, NDC80, GAB1, TSC1, AHCYL1, RGS9, CDC25A, PHB1, PYGL, ABL1, PRDX1, BRCA1,
PPP1R14A, BAD, LCK, LMTK1, MSN, ERN1, GSK3A, STAT3, MST1R, FOXO4, BRF1, EEF2K, PTK2B, SMC1A, KCNAB2, FOXA2, STK4, TGFB1I1, CAMK4, STIP1, MYL9, PLK1, JUND, KCNK2, FHIT,
ARHGAP5, ACO1, IRS1, MRE11, KDR, ARHGDIB, POLR2A, EIF2AK2, MAP2K2, RAD17, KCNB1, HORMAD1, FOXO3, MAPKAPK2, CARD11, PML, DRD2, NUMA1, STK24, KCNA1, MARS1, PRKN, BMX, PPP1R12A, STAT5A,
PRKCI, DAPK1, STOML2, MYC, GTSE1, MYH9, TP53BP1, PDHA2, MAPK14, NOS1, CFL1, PLCG2, CDKN1C, CAV1, HSF1, EZR, TRPV5, ELK1, KLF5, RHOA, CDKN1A

Gene set: inactivation
